Organism: Homo sapiens
Source: Enrichr library Rummagene signatures
Set type: gene sets mined from supplementary tables of open-access papers
Resource: https://rummagene.com/

Labelled up (66):
AADAT, ACADVL, ACAT2, ACOX1, ACSL5, ADH7, ALAD, ALDH3A1, ALDOA, AOC3, AUH, BCKDHB, BPHL, CBR3, CD1D, CEL, CPT1A, CRAT, CRYZ, D2HGDH, DHCR24, DLST, ECHS1, ELOVL5, ENO3,
EPHX1, ETFDH, GCDH, GLUL, GRHPR, H2AZ1, HADH, HAO2, HCCS, HIBCH, HMGCS2, HSD17B7, HSP90AA1, HSP90AA4P, HSPH1, IDH1, IDH3B, IDH3G, IL4I1, KMT5A, LGALS1, MAOA, MCEE, MDH2, ME1,
METAP1, MIF, NBN, NCAPH2, NSDHL, NTHL1, PCBD1, PDHB, PRDX6, PSME1, REEP6, SDHA, SDHC, SDHD, TP53INP2, UGDH

Gene list: PMC5364060-NIHMS808256-supplement-supp table1.xlsx-ES Pathway Up - Genes-Fatty Acid Metabolism
Study: PMC5364060
